Set: Colonic Polyps
Species: Homo sapiens
Database: Harmonizome dataset DisGeNET Gene-Phenotype Associations
Link: https://www.disgenet.org/browser/0/1/0/C0009376
Set type: phenotype
Association: gene-phenotype associations curated from genetic association studies
Measurement: genetic association by data aggregation from genome-wide association and other genetic association studies

Genes (61):
GSTK1, ODC1, PLK2, MFAP5, CTNNB1, FFAR2, PROM1, RUNX3, VDR, MUTYH, CD86, FOXD3, DCN, TET1, ILK, GREM1, CCN2, DKK1, BRAF, KRAS, GSTP1, CYSLTR1, GH1, KL, ABI1,
EGF, GSTM1, IL1B, IGF1, CD80, WT1, PTGS2, SATB2, ACKR3, PTEN, HDAC2, TERT, MLH1, PTPRF, APC, OGG1, CDX2, ACAD8, EGFR, MGMT, AHR, MUC16, IGFBP2, BRCA1, PPARG,
CXCR4, TP53, ERBB3, GUCA2A, TRPM7, PMS2, GUCA2B, ALOX5, PER2, SLCO6A1, SFRP2
